Organism: Homo sapiens
Source: miEAA, GO Annotations indirect mature

microRNAs (85):
hsa-miR-4524a-5p hsa-miR-646 hsa-miR-4641 hsa-miR-6513-5p hsa-miR-6780a-5p hsa-miR-942-5p hsa-miR-30b-3p hsa-miR-92a-3p hsa-miR-3913-5p hsa-miR-4650-5p hsa-miR-6779-5p hsa-miR-548av-5p hsa-miR-4695-5p hsa-miR-8085 hsa-miR-7977 hsa-miR-15b-5p hsa-miR-224-5p hsa-miR-3928-5p hsa-miR-500b-3p hsa-let-7f-5p hsa-miR-6878-5p hsa-miR-944 hsa-miR-4768-3p hsa-miR-8485 hsa-miR-6731-5p
hsa-miR-6801-5p hsa-miR-425-5p hsa-miR-30a-5p hsa-miR-6833-3p hsa-miR-6873-3p hsa-miR-3941 hsa-miR-1226-3p hsa-miR-484 hsa-miR-6788-5p hsa-miR-124-3p hsa-miR-424-5p hsa-miR-16-5p hsa-miR-548k hsa-miR-8060 hsa-let-7b-5p hsa-miR-4524b-5p hsa-miR-30c-1-3p hsa-let-7a-5p hsa-miR-1273h-5p hsa-miR-3122 hsa-miR-329-3p hsa-miR-30c-2-3p hsa-miR-1233-3p hsa-miR-3689a-3p hsa-miR-5587-5p
hsa-miR-4266 hsa-miR-320a-3p hsa-miR-1225-3p hsa-miR-3689b-3p hsa-miR-378a-5p hsa-miR-6838-5p hsa-miR-6840-3p hsa-miR-3689c hsa-miR-4738-5p hsa-miR-548n hsa-miR-603 hsa-miR-1287-3p hsa-miR-4743-5p hsa-miR-4779 hsa-miR-127-5p hsa-miR-6134 hsa-miR-450a-1-3p hsa-miR-362-3p hsa-miR-98-5p hsa-miR-335-5p hsa-miR-195-5p hsa-miR-451b hsa-miR-497-5p hsa-miR-15a-5p hsa-miR-26a-5p
hsa-miR-6807-5p hsa-miR-6776-3p hsa-miR-1972 hsa-miR-887-5p hsa-miR-543 hsa-miR-503-5p hsa-miR-93-5p hsa-miR-8054 hsa-miR-6806-3p hsa-miR-4768-5p

microRNA set: DNA dealkylation involved in DNA repair (GO:0006307)
